GO term: response to vitamin B6
Species: Macaca mulatta
Database: Gene Ontology annotations
Description: Any process that results in a change in state or activity of a cell or an organism (in terms of movement, secretion, enzyme production, gene expression, etc.) as a result of a vitamin B6 stimulus. Vitamin B6 encompasses pyridoxal, pyridoxamine and pyridoxine and the active form, pyridoxal phosphate.
Identifier: GO:0034516
Parent terms: is a response to vitamin; is a response to nitrogen compound; is a response to oxygen-containing compound
Aspect: biological process
Evidence codes: IEA electronic annotation

Genes annotated directly (2):
- ALPL (alkaline phosphatase, biomineralization associated): involved in, IEA
- KYNU (kynureninase): involved in, IEA
